# cellular response to low-density lipoprotein particle stimulus (GO:0071404)

Organism: Mus musculus
Source: miEAA, GO Annotations mature

microRNAs (1):
- mmu-miR-302a-3p
